Organism: Homo sapiens
Source: GTRD 20.06 (part 3 of 5)
Method: at least one ChIP-seq meta-cluster of the factor in the promoter, -1000 to +100 bp from the transcription start site

Bound genes, continued:
UBALD2, NR1D2, EOLA1, CTU2, PRKRIP1, CANX, VASH1, IQCH-AS1, PRIMPOL, TAF4, TZMP1, NFE2L2, ENSG00000165121, SNORA16A, CCDC30, SLC25A53, LTBP2, ENSG00000256028, ZDHHC16, ACER3, PDZD8, RNF182, SEPTIN7, PXDC1, NHP2,
SPOPL, FBN1-DT, BRCC3, H2AZ2, AMER3, JMY, ALKBH4, UBE2G2, ZNF236-DT, CDH23, WDR70, ATRAID, HMGCS1, TNS3, RNPC3, INPPL1, PPFIA3, HAUS2, PTBP1, LARP4, GMCL1, RXRB, CD81-AS1, DEAF1, MCM4,
TLCD4, LONRF1, NDUFB10, RABGAP1L-DT, MRPL11, HACL1, LINC01816, RBL2, HDAC10, RB1CC1, APOBEC3B, RHOF, LOC284798, OGFRL1, PRKCSH, NAA16, GCNT2, SUGT1, ZYG11B, MED1, AC018653.3, ENSG00000218586, EXD3, TTBK2, CS,
PIF1, MORN5, GPANK1, KCNK10, ZBTB7B, PIGG, EIF3G, ZNF324B, SERINC4, COQ9, LOC124909376, WDR24, UBE2K, PDLIM5, PTPRD, ZDHHC9, ENSG00000232504, TDRD7, ZNF436, AL357314.1, ATP8B2, GET3, AC002310.2, MAPKAPK5, TYW3,
VSIG10, SAMD14, DUSP10, LOC105378482, BUB1B, AC242426.3, SPEM1, NOL9, MRTFA, TFDP2, ENSG00000228393, PTTG1IP, SUMF2, RABGEF1P1, ARIH1, ZNF225-AS1, HGS, CARS2, LIN28B-AS1, LACTB2, ENSG00000004866, SLC22A23, FTO, AC010761.2, PGM3,
STRA6, ENSG00000256073, HS3ST3B1, SIL1, RBM15, EMP2, ZDHHC4, MESTIT1, XRCC6, RPL18, ZNF516-AS1, SLC32A1, ARMCX4, GDI1, TAF4B, KIAA1671, MIR22HG, EDEM1, PJA1, ENSG00000268870, ACP6, MAN1A1, TMEM38B, KANSL3, COPG2,
DPH1, EXOC5, MARVELD1, RNF144A, PRKN, ERCC2, CHURC1-FNTB, PARP6, MAGED2, DERL1, ENSG00000215838, CPEB4, KCNQ1OT1, ENSG00000272853, RASSF2, KANSL2, DNAJC13, STIM1, LINC03146, LOC124904917, VILL, AGGF1, COMMD9, SLC6A1, SNX9,
PHLDB1, NBPF3, AC005696.1, SNORA48, LINC00472, RAP1B, TRMT2B, VKORC1L1, POFUT3, ANP32A, ICA1, CSRP1-AS1, MIR4536-1, NPLOC4, SWAP70, H1-0, NDUFAF6, ENSG00000255663, RAB6A, ENSG00000268858, SH3RF1, RIN3, AUTS2, ENSG00000251445, PGK1,
MALT1, DDX56, ENSG00000230866, PRMT6, SLC25A10, CELSR2, BIN3, VEZT, ENSG00000223508, ARRDC1, GIGYF2, SBDSP1, SDCBP2-AS1, ENSG00000229947, MBD3, JADE2, NDUFA7, PRMT5-DT, FLRT3, CHROMR, INTS11, NAA60, HYCC2, TC2N, MCUB,
FARP2, ZNF829, HECTD4, ATXN2, NOP53, TMEM80, PIK3CD-AS2, FAM89B, BBLN, JPH4, SEPTIN7-DT, BCL7C, PNPT1, ASAH1, TENT4A, ZNF230-DT, ZNF155, TEAD4, PGAM1, PCSK1N, ENSG00000151327, THUMPD3, HDAC2, ENSG00000228043, CHD3,
CLASP2, MGAT5, TAF15, ENSG00000239523, PALS2, EGLN2, EML6, TBC1D31, STAG1-DT, SIPA1, ENSG00000230690, TBC1D15, HADHB, ERICH1, ETS1, TTLL11, AC011747.2, AC110769.2, C11orf65, MIR5188, HNRNPA3, ZFP69B, COX20, ENSG00000275069, MRPL12,
ENSG00000279879, PLCL2, NGDN, DSTN, AL118558.3, ENSG00000279886, POLI, ENSG00000232202, PCOLCE-AS1, NDUFB7, C1orf35, CBFB, TGIF2, TIGD2, SMPD2, H3C10, HNRNPUL1, TRAPPC9, TERF2, ENSG00000264187, GAD1, CCDC18, ARL6IP4, PRMT2, RNASEK-C17orf49,
FHIP1B, AC067930.1, MAPKBP1, SNAP29, AGO3, PARAIL, ZNF423, NFIA, PIGBOS1, C2orf76, GSKIP, ACHE, DHX36, SLC16A10, CHMP5, DDHD1, MRPS18A, HK2, CUL9, OGFOD2, EIF4G1, ZNF708, DHRS4-AS1, RNF157-AS1, GALE,
STK38L, RNF216P1, HELB, TGIF2-RAB5IF, TIAL1, MVK, KLF2-DT, ENSG00000223791, ROBO1, FAM3A, JTB-DT, SYCE3, LOC105374971, ENSG00000279048, PRPSAP1, WDFY3, GNPAT, CAMK1, AC048341.2, ENSG00000254635, NFKBID, PDE6B, MANBA, DARS2, ALDH9A1,
RNF11, TBC1D25, MIR4999, LRP3, DENND1A, MPDU1-AS1, ESS2, PHF10, BAIAP2L1, TNIP1, MIR6089, GAS1, BORA, THAP9-AS1, TSNARE1, IL12A-AS1, MTARC1, PRELID2, RASA3, CC2D1A, GRHL1, EPB41, TBL1X, AP003119.3, LINC01852,
GMNN, C15orf40, PIMREG, HEBP2, RAB4A, ODF2, PSMB10, HSPBP1, DENND2A, MCL1, COPRS, ENSG00000279227, TRAPPC5, NEMP1, NRDE2, CUL2, ZNF276, GPCPD1, SEPTIN7P13, TXN2, HPS5, H2AC17, STYXL1, APC, TMEM9B,
CUL3, GRB14, ZDHHC20, IP6K1, TMEM63A, SPICE1, ZNF674, SOCS2, NT5C, MRPL41, SPTY2D1, TRMU, IFT88, ABHD3, FIP1L1, POGLUT3, ENSG00000261886, IFI6, NFYB, ARL2BP, ENSG00000227775, CYSRT1, MPV17, SRPRB, LSM12,
ENSG00000271040, MSTO1, APIP, MYRIP, TWSG1, MYO18A, AP3S1, GVQW3, NALF1, GPATCH2, FGD5-AS1, EGLN1, TMEM130, ENSG00000253390, ZNF780A, STXBP5, HASPIN, RALA, AP5Z1, SRSF9, TMCC1-DT, UBE2L6, RGL1, ENSG00000255568, NPHP4,
AL080276.2, SFT2D3, APH1B, FHL2, ARPIN, ENSG00000227644, FAM86EP, TRMT13, UBC, AC008750.5, ANKRD50, AP1S1, CCM2, WWTR1, NSL1, RTN3, SOD2, VGLL2, ENSG00000233639, TSPAN15, ENSG00000275645, ENSG00000261067, PHAX, NPTN, CAMLG,
NFIL3, MIR762, NMNAT1, ADM2, BUB1, DDX46, PLCG1, ZBTB1, ENSG00000231304, DIAPH1, LOC101927993, KLHL12, JPX, CTSD, ZW10, AC010319.3, HRC, JARID2, BLOC1S3, RCC1, TADA2B, STIMATE-MUSTN1, DYNLT1, PSME3, CLIP2,
NPPC, SLC46A1, ALG1, SMURF1, LRRC23, SQLE, MYL12-AS1, DKK3, CHIC2, BPNT2, SNX30-DT, ARID3B, CDC14B, C17orf75, LSM14A, WDR86, SPMAP2L, VIRMA-DT, ENSG00000261459, FBXO36, TP53, DLG4, LPCAT3, PGGHG, BEX3,
ZZEF1, ZNF775, ALG10B, ENSG00000260774, STARD13, GALK1, COQ8B, CSMD1, FGF11, DVL3, UBE3A, CHCHD1, AC120024.1, IGF2R, MBOAT2, LMTK2, SNORD45C, RTN4, SRA1, GPR173, FAM169BP, CAMKV, PCMT1, IPO11, TMTC4,
NAV2, KCNH3, TMEM230, ZNF443, UTP4, PRR12, MYZAP, TMEM201, SPOUT1, AVEN, ENSG00000235010, FAM181A, FGFR4, IFT56, MIR6508, SLC36A1, BLOC1S5, PRDX4, DKC1, NUP50, ENSG00000197182, FAM86FP, FASTKD4, ENSG00000270177, CLTCL1,
PABPC5, PPARGC1B, FAF2, MTCH1, PEX19, SDCCAG8, ENSG00000217801, ISL2, UNK, HMOX2, GAS5, SLC2A4RG, CSRNP2, RN7SL3, COX15, AP002478.2, ZSCAN25, IRX1, CXADR, WDR54, ATP5MJ, PDGFC, AL590714.1, PHLDA3, LRP4-AS1,
TMEM105, PSMB9, BAMBI, ERH, SENP8, TP53I11, NDUFS3, SDHAF4, EFS, BFAR, MRPL49, LEF1, ZNF721, TNFRSF19, MED9, AC084082.1, BMS1, NDUFV3, RAD51D, DEPDC4, ZNF562, TRAPPC6B, ABL1, NUP214, POLR2I,
DHX58, NIP7, KIAA1328, PELP1-DT, FBXL20, E2F7, ENSG00000256164, FXYD1, LRP10, LOXL1, GALNT13, ZNF441, ARAP3, MROH6, LCMT1-AS1, VMA12, CBX8, CDC42BPG, RUSF1, HAPSTR1, PICART1, ITGAV, IKZF1, RPS19, MIR4733,
CHST12, PPP4R1, TBKBP1, ENSG00000225806, SETMAR, PRMT7, ENSG00000283352, ENSG00000224311, PCED1A, HES4, BRD8, NCAM1-AS2, CXXC5, NSUN5, ZNF687, YBX1P7, NPHP1, FAM193B, KDM1B, ZNF692, PGBD4, NKAIN2, ADRB1, RBM34, ZMAT2,
AC090844.2, TRIM4, ATP5MF, SF3B5, LIMD2, OPA1, DCLRE1B, SNRPA1, ENO2, SLC25A51, DIPK1B, CACTIN, UQCRB, POU2F2, ZNF280D, PLCG1-AS1, ASPH, CFAP68, B9D1, SLC30A7, ING2-DT, FNIP2, DCK, SAT1, C1orf159,
CGN, PTGER4, ASB1, ENSG00000260219, NEURL4, RNF2, AC011445.1, TM9SF3, SLC2A1, LITATS1, IQANK1, LIMK2, ENSG00000255432, ARNT2-DT, ARL8A, PCTP, AC020659.2, DNAJB14, ZNF669, ZNF320, MICALL1, PRRC2B, SMARCC1, ANXA5, RWDD3-DT,
AC013394.1, PPP3CB-AS1, FYRD1, LOH12CR2, ROM1, AC026202.2, SLC35G1, PHLDA1, CD63, SETBP1-DT, RPL8, GOLGA7B-DT, KIAA2013, PPP3CA, PSMA4, SLIRP, ENSG00000225727, ARHGAP29, ARHGAP28, ENSG00000272994, ENSG00000271949, AURKA, ZNF585A, AC104521.1, CASKIN1,
ABCB7, KAZALD1, MAGEF1, SLC12A2, ENSG00000229970, MECP2, CIAO2A, EBF2, MBD3L1, MIR4710, AL358472.4, ASH2L, RCBTB2, PTK7, RPL13, RPS16, NFRKB, EPN1, SACS, KLHL5, CLPTM1L, RETSAT, ENSG00000213204, SRBD1, ZNF747,
UBAC2-AS1, AGAP1, FNBP1L, PNPLA6, CBY1, RABGGTA, KIF6, DAB1, ENSG00000244036, DGUOK, GABRA6, BAX, AEBP2, MEIS1, AGTR1, SIX4, SKA3, PPM1L, NRBP1, PAX7, EPS15L1, MLC1, ENSG00000226355, PCDHAC2, CAMK2G,
ENSG00000248925, LRRC57, CEP43, GRINA, COL11A1, DIRC3, PDCD6, VCPKMT, MST1, PHYKPL, FSCN1, AL049796.1, KPTN, RUFY3, RSPH1-DT, HERC2P2, OSBPL1A, ENSG00000263809, ANKS6, MANEAL, GLOD4, AC022007.1, MPHOSPH10, ANAPC5, HK1,
LBH, SMC3, TMED2, SPPL2B, QSOX2, NUS1, C1QL4, FOXK1, LCP1, NRAS, FKBP14, GRIN2B, COPB2, ENSG00000272894, SDAD1P1, LOC101927609, MIR4727, SOX21-AS1, GPATCH4, TWIST1, FAM120A, CENPL, CSNK1D, PROX1-AS1, TERF1,
AP1B1, FAM193A, GPR162, RABEPK, AP1G1, ZNF7, ILRUN-AS1, VPS13B, ENSG00000223768, AC079336.1, ARNT2, ENSG00000259251, KMT2C, ANAPC10, ENSG00000273812, GPC5, ENSG00000223473, ENSG00000225506, FGD6, PPT1, PRTG, CIART, ENSG00000232912, STUM, AMMECR1,
NAT10, VRK1, SLAIN1, AXIN2, IFT43, S1PR2, NFKBIB, THAP12, CLIP3, ENSG00000262633, CNNM3, GTPBP8, EXTL1, LGI2, SDC4, PLSCR3, AL450344.3, RPS10, EYA3, FRG1HP, FNDC4, CASC3, B3GALNT2, MYNN, MIR4488,
FXYD6, ZNF271P, SIAH2, PFKFB2, ZNF181, PRDM2, ARPC3, XPO4, NKAPD1, CDC42SE1, USB1, ZBTB11, TOR1B, ALAD, PPP1R12A-AS1, RFX5, FMNL3, TIMM10B, KLHL3, TMUB2, EEF1B2, SEMA4G, AC004839.2, ENSG00000258957, NUDCD2,
MIA2, TAF9B, AC074050.2, MAN2B1, SUMO1, ATP5F1B, TXNL1, CUEDC2, AL035404.2, C1orf122, LINC02987, SIRT7, SNCB, PFDN1, SARM1, ARL14EP, RTTN, ZNF566, ENSG00000269110, ENSG00000260352, ZHX2, EME2, SOX9, FGF18, PARP1,
VWA5A, ATF6-DT, ZNF789, METTL6, RPL28, PDCD10, NDUFS6, L3HYPDH, HIC1, MIS12, EXOC7, IGDCC3, CPEB2-DT, MAP2K2, ENSG00000140650, CIMIP5, GLCE, GPX4, FANCL, LPP, TXNDC5, MOSMO, ZNF142, NCAPG, ZNF37BP,
CALU, ENSG00000275198, UBOX5, PACS1, CTSA, SNORD27, FBL, CIC, CNEP1R1, EFCAB5, ETV4, LYSMD1, CD320, PKD2, STON2, CCDC38, PISD, PDE8A, SCN8A, PEX2, ZCCHC10, OSBPL6, ENSG00000279117, ROPN1L, CHLSN,
CNN3, ENSG00000283563, GNA11, ZBTB5, KCNK2, AL031848.2, MIR574, LMBR1L, LPIN1, ATF7-NPFF, ORAI2, ENSG00000176700, E2F6, CCNY, RPL31, ZSWIM9, TEX9, BBS2, TEX14, MUS81, PES1, KRT10-AS1, POP4, SOX21, RADX,
EEIG1, PRKAR1A, SPAG7, KBTBD11-OT1, ZNF770, ZNF225, METTL27, FAM8A1, TRIM2, SDHD, PWP1, SUCLA2-AS1, PDXP, HAGLR, VPS52, ITPRID2, DENND10, CEP295NL, PIK3R2, EMG1-1, ZNF568, PPP6R3, PTPRB, PPP1R18, SLCO2A1,
POLK, NIPSNAP1, ZFP1, GPR137B, MIEN1, FN3KRP, CBLN2, PRDM4, MAGI2-AS3, AC022098.4, ESF1, MCM8, ATG4A, ENSG00000245112, HTR5A, WASHC5, CCDC69, ENSG00000272057, FBXO21, ERP29, HAVCR2, SLC1A5, TALDO1, CNPY2, OPTN,
TAFAZZIN, RRN3P1, NPNT, PPP1R35, RELL2, HSD3B7, MTOR, CRABP2, GRAMD1B, AP000350.5, CHRNA1, MEIS3, L2HGDH, AC005224.1, MIR4665, KBTBD2, NKAIN3, RUSC1-AS1, ZNF587B, DENND3, ALKAL2, TTLL7, TMEM109-DT, RPS11, UBAP1,
SUV39H1, AC055811.3, FKBP15, VMP1, NUFIP1, NFATC2IP, GCK, SUMO2, LINC00629, ATP6V1B2, ZNF845, PPFIBP2, ENSG00000212978, FAM110C, PIAS2, UBXN7, AC131212.1, TADA3, VPS16, FBXO6, MIR3124, MYSM1, CIBAR1-DT, ATAD3B, DIRAS2,
HHIP, MOCS1, SREBF1, ARID1A, ENSG00000273537, VPS41, MRPS17, LNPK, ENSG00000280367, PKIA, SEPTIN10, AC022154.1, CCDC86, RALGAPB, CCDC167, XKR7, NCDN, NUP58, SLX4, BCL7B, CFAP298-TCP10L, TOPBP1, MIR212, MAB21L2, ENSG00000224157,
PTGES2, TENT4B, AHCYL2, STX7, AC104564.3, GET1, KISS1R, RBM24, ICMT, CPSF7, LOC100289230, OTULINL, KLF13, DMGDH, ITSN1, IER2, ZNF677, ENSG00000283151, SLC5A6, NPRL2, EPS8L2, LDAF1, KIF2C, TRIM11, SUCLG2,
RAB35, STT3B, VPS9D1, PSMD6, FITM2, ZMYM6, ENSG00000229666, ENSG00000259753, GFI1B, HMBOX1, IFT74-AS1, COQ5, INO80B, SIX5, CDH7, LYPD3, ENSG00000267321, CDK9, ENSG00000168852, ABHD13, MAGI1, LMBRD2, RIC3, GTF2A2, CRIP2,
GRIP2, ARIH2, ENSG00000258086, ELOF1, TIMMDC1, PPCDC, AC108025.1, SNHG17, RBBP4, MRPS23, ITGB1, FUOM, ZNF516, RAPGEF1, ACOT13, ISOC2, DACT3-AS1, PXDN, AC015795.1, UBE3C, SCD5, LOC100288637, LOC105374042, LPIN2, CCNK,
MIR3928, EHHADH, COQ10B, AHCY, KHK, POU3F1, FBXO11, CLCNKA, VASN, TUBE1, TSPAN3, CFAP161, NIT1, RHOC, ENSG00000167807, TMCC1, CCDC142, PCYT2, NIPA1, NFKBIL1, ENSG00000258777, AC008897.2, CCNO, ENSG00000221857, MAP3K4,
MAT2A, AC090826.2, CUX1, SNRPB2, GHDC, ACTA1, SECISBP2L, MSL1, UBALD1, PIGC, JUND, MINDY2, NTAN1, TRIM65, ENSG00000270673, BSCL2, SCRT2, PSMD2, ENSG00000280607, BTAF1, MFN2, VPS37B, NETO1, TTK, GNAT2,
ENSG00000234688, SKAP2, ENSG00000269590, UBE2D4, NSFL1C, DPH6, RASA4, WDR25, GALNT17, RNPC3-DT, ENSG00000213888, CYREN, YPEL5, ENSG00000203546, ICAM3, REM2, MAVS, RNA5SP146, DLD, LRRC51, HSF2BP, SULF2, UXS1, EMC8, NUP93,
RGS9, MIR760, TLCD4-RWDD3, TMEM126A, ARC, ZRANB3, CNTN5, KCTD12, NECAB2, ZCWPW2, ENSG00000272822, CISD3, RRAGC, SPRED3, ABR, RAB33B, TCF7L1, AL049874.3, ARL16, RPAIN, ERI1, CTDP1, SLC25A37, ENSG00000245750, LOC124901405,
DGKE, PIGV, KIF7, ZC3H3, RHOT2, FAM13A, NDUFS4, PGGT1B, NRXN3, PWWP2B, CLN8-AS1, AC061961.1, SLC6A20, MPC1, MED22, OPN3, VANGL2, LINC00877, ZNF780B, LPGAT1, SMPD1, ABHD14B, SH3TC1, MIGA2, SMPD4BP,
BICRA, TESK2, ENSG00000267261, GFOD2, ZKSCAN5, OAZ2, EFNB1, ENSG00000231160, PPWD1, CSNK2A1, KIFC1, CEP95, ATP6V1C1, ARMC10, TRIM68, LZTS3, NDUFB11, ATF7, AL627171.1, MARCHF3, C12orf60, CENPM, ZSCAN29, SPRYD3, ARL6,
AL359317.1, BMERB1, ENSG00000273724, EFNB2, DEDD2, ALMS1, SNTG2, MIGA1, RDX, MIR4522, RETREG2, RBBP9, LIN7B, MTHFSD, TRIO, ECHDC2, BLZF1, PDF, SNRPG, ADSL, LCLAT1, HSPH1, ARL2, ZDHHC5, NAA40,
NUFIP2, ENSG00000235214, AL513320.1, OGG1, KIF5B, ATF2, UBR7, RAI14, ENSG00000273734, PUS7, ENSG00000229291, RGS8, PTGES3L-AARSD1, SSRP1, ENSG00000235790, PDP2, ICMT-DT, TBCEL, LOC102546299, RGS3, BCAM, DEPTOR, HNRNPA1, FAAP24, ENSG00000196096,
TCP11L1, LPIN3, MC5R, UTP3, ARRDC2, BAIAP3, MED21, GUF1, SNX21, LTAP1, SNAI1, ANKRD28, B4GALT6, SERP1, AMPD2, RBBP7, TSPY26P, ATP5F1C, A1BG-AS1, ADD2, ZNF781, ZNRD2, AAGAB, ALDH1B1, C11orf71,
ENSG00000277502, KIZ, ZNF503, ENSG00000261514, ENSG00000271119, NT5DC2, WDHD1, GPAA1, POLR2B, ADAM22, LZTFL1, MAGOHB, DPCD, PRR11, ENSG00000267740, CTPS2, RPL41, SIRAL1, E2F3, AC100791.3, AC087239.1, COPB2-DT, ANGPTL6, BCL2L2-PABPN1, FGF22,
TXNDC16, SGO1, OSCAR, ENSG00000141858, AL158055.1, NAT16, MIR638, AC022613.2, AC005837.4, HCRTR1, COL6A2, BRD10, RALGAPA2, PAK5, PRICKLE1, C2CD2L, FHL1, PMS1, AP4E1, CDC42EP1, GRID1, ZNF114, ENSG00000273345, DNAAF11, ENSG00000186493,
TEPSIN, SVIL, RAD52, KBTBD6, ALG12, TIMM29, UQCRB-AS1, TMEM33, SAP30-DT, TST, EDC3, HDGFL2, SWT1, AMN1, CCZ1, RAMAC, NUTM2A-AS1, FAM221B, ODF2L, TWSG1-DT, PPP4R4, HAUS4, ZNF514, BCL10, BTBD9,
C9orf78, SFXN1, ENSG00000243024, EIF2S2, ACTR8, TCP11L2, GABRG3, NHEJ1, SSR4P1, NRXN1, HAUS3, CDH2, GRK4, PTPRK, ZMYM4, SLC25A42, DCUN1D5, ZNF551, ZNF559-ZNF177, ABHD6, ENSG00000223478, PELI1, VASH2, DGKQ, LYRM9,
KLHL9, AC078802.1, MAP2K7, PRKD3-DT, MIR3659HG, CENPT, INPP5B, RBMS1, HES5, CADM4, LMF1, SFT2D1, RPL26L1, PABPN1, TLK2, PRP4K, TTC1, COIL, KHDRBS2, GCSH, AC233992.3, SRRM1, DGCR8, LRP12, HS3ST2,
PNMA2, GNB2, CRYBG1, AGAP3, GSPT1, OGDHL, PPP2R3B, ZNF619, LINC01635, ARPC4, RPS6KA1, SH3BGRL2, EHD3, SLC41A3-AS1, VPS33B-DT, NRCAM, CRTC2, TARS3, LOC100507250, ENSG00000184220, PRKAA2, NDRG4, NELFA, TBC1D14, PAWR,
GNL3, KMT2E, DNTTIP2, GSE1-AS1, KCNA4, ITM2C, STX4, NGFR, LINC02482, CYFIP2, CCZ1B, AFF4-DT, ARF3, KANSL1-AS1, RUSC2, SRXN1, RLIG1, CAAP1, HLCS-AS1, KATNAL2, ENSG00000272916, MORN4, KIF1B, RYK, CEP89,
LDHA, RBM12B, MIR5091, TTC39C, DDX52, ZNF300, VHL, PRRT3, RGS6, EIF3I, FBXL19, ZSWIM8, EIF2AK4, MBNL3, KANK3, STK32B, GCAT, IL17RD, MRM1, ACAD10, GINS2, CAPZB, NDRG2, TFB1M, BRPF3,
CEP128, SECISBP2, FMN1, TTLL1, YPEL4, TBX10, GIHCG, AC084018.2, JAKMIP1-DT, DNPH1, COMMD3, ENSG00000267858, QTGAL, PRDX6, AL121761.1, ACYP1, AC092143.2, MIR219A2HG, TLN2, YKT6, EIF5, SPATA17, GPALPP1, SRM, TMPRSS5,
B3GNT2, MAP2K3, DYNC1H1, ZKSCAN2-DT, ING3, LMNB1, KNTC1, DNAAF3, CDCA3, ENSG00000196605, POGLUT1, WWP1, MPHOSPH8, ABHD18, ENSG00000250039, ANKMY1, RGMB-AS1, TDRP, SAMD15, DOCK7, ACBD7, CMC4, SLC39A13, TAF1, DRAXIN,
RCN2, PARD3B, CCNG2, ENSG00000205534, CRYL1, FLNC-AS1, ZNF426-DT, BMI1, PGS1, PTAR1, SNHG18, STPG2, USP22, NUCB2, MARCHF10, CLPB, ANAPC7, COX19, SNORA14B, MITD1, WRN, POLA2, TCOF1, SLC35A1, CDKN2AIP,
TRIM24, THRA, IFFO1, ENSG00000158747, ENSG00000271853, CERT1, ABT1, ZNF529, SIRAL2, ARID5B, EBAG9, TBPL1, PPP2R5A, ENSG00000254854, SAXO1, FZD3, MSANTD4, ENSG00000280987, TSG101, KCTD13, C19orf48P, MADCAM1, ATPSCKMT, AC002456.1, AL513211.1,
NETO2, SIX2, DUSP5, SLC9A3-OT1, ENSG00000231840, TAF6L, XPA, CUL4A, PRELP, QKI, ZC2HC1A, RBM15B, NUDT7, C1orf198, LINC01572, BAHD1, FAM131A, MAPK1IP1L, AFG2B, ULK2, Z82244.2, BRD2, TRIM71, RNU11, SLC15A3,
AP4S1, CHD2, ENSG00000105793, DACT3, EFHC1, GLYATL1-AS1, GEMIN5, RPS14, RHOBTB2, SZT2, BMPR1A, MSI2, DERA, EMP3, SH2B3, APPL1, IMPACT, AMIGO2, ENSG00000271002, ENSG00000223635, STX12, PIDD1, PRKAG2, SDSL, REXO2,
PDCD5, THRB, PSPC1, DTX3, NEUROG3, ME2, KBTBD4, SYNJ2BP-COX16, ENSG00000254732, CRKL, SUGT1P1, PIGU, ENSG00000258017, ZNF613, ENSG00000272647, SDHAF2, MGAT5B, TMEM250, MFF, ZNF138, ARSA, CLDND2, ELOVL7, LEMD3, IFT70B,
CDK18, RP2, CMTM6, ENSG00000236617, KCNJ2, MRPS6, ZNF165, CLK1, BPNT1, IDH2, RTL8A, DUSP8, PIGB, CHPF, ESR2, SOX9-AS1, HNRNPH3, MIR4540, TNIK, DCC, AL033528.2, WASHC4, AC079313.2, H3C12, COA5,
ENSG00000272145, RNF115, TCEAL2, PPFIBP1, TBC1D8-AS1, RPS10-NUDT3, ZNF415, RNA5SP155, VEGFA, CEP192, GCC2, CNFN, HCN3, YBEY, RN7SKP92, CHRD, RNF10, PPP3CC, SRP72, NRG2, ZFYVE28, ENSG00000244627, AL136301.1, HYAL3, SEL1L2,
AC011468.5, APTX, ZNF618, PROS1, TBX2, RFFL, MAST4, SCG3, ODR4, CHKB-DT, CDYL-AS1, AC067750.1, NIM1K, BBS4, FAHD1, PMS2P4, RRP12, SYPL1, FAM229B, RNF213-AS1, BCL2L11, ZNF589, ARHGEF39, FBXO45, PPP1R2,
SYT3, EMID1, SLC44A2, MTERF4, ENSG00000272277, CORO7, CCDC184, SEPTIN1, SEC24A, RASA4B, TGFBR1, SPPL3, CELF1, TEDC1, CDC16, EPHB2, PDCD2L, EFL1, THBS3, UBE2R2, TMEM223, LMBRD1, NUDT11, ZNF506, RARS2,
IFT25, SLC66A2, ZNF593, RTBDN-AS1, URGCP-MRPS24, DYNLRB1, RPS4X, ENSG00000223401, ENSG00000204055, IKBKB-DT, GABARAPL2, ZNF526, ENSG00000258457, CFAP221, TRMT1, AC005342.1, PNPLA7, POU3F2, SLC41A2, TAGLN3, TRABD, ENSG00000149557, MCM10, GTF2F2, KLHDC8A,
PDS5B, ENSG00000120709, BET1L, LINC02593, SEC14L1, ARL2-SNX15, HACL2, PHLPP1, AP001893.3, PLEKHM3, SHOC2, GGT7, TGDS, HSPA2-AS1, PCMTD2, SLC4A1AP, NKX1-2, TSPOAP1, ANGEL2, CTTN, CRIM1-DT, PITHD1, VPS51, CCDC169-SOHLH2, CSNK2A2,
PDIK1L, PTOV1, THAP7, ENSG00000254762, SEC31A, MTG2, CAPN12, POLR2D, RABL2B, AKR1B1, PPP1R12A, ZNF672, HAPLN4, HIPK1, CAMKK1, AC090115.1, RFX7, NARF, SYT7, OTUB1, SLC39A3, METTL16, NBEAL1, AC005225.2, ITGA9-AS1,
ERLIN1, BUD13, CNTN4, GPR137, H3C1, SNAP25-AS1, ENSG00000283411, STRIP1, LAMA5, DYRK1A, C17orf113, TTC39B, LAMP2, FAM43B, UNC5B, PRC1, MPDU1, LOC124904544, RIBC1, AC016738.1, MASP1, USP46, GID4, HINFP, ATP2B4,
HS3ST3A1, EEF1A1P23, WDR36, ADAM19, TRIT1, ENSG00000250061, PHTF2, RPS6KB1, SPRED1, ENSG00000277108, NFX1, DERL3, SERPING1, MIR4492, USP27X-DT, CDC42BPA, KMT5C, KHDC1-AS1, KLHL29, NOC3L, NDRG3, PRMT3, VAT1L, ATP5MK, DNER,
AC098934.4, PIERCE2, HYDIN, ADORA1, ILF3, GOLM2, SETD1B, TMEM147-AS1, MAN1B1-DT, CSRNP3, LDLRAD3, GAA, HDLBP, EFCC1, ZNF689, SRCIN1, ENSG00000255139, CCDC92, RGS7, CITED4, ENSG00000215447, TRMT2A, DERL2, CAPZA2, RIMKLB,
LATS2, AC015912.3, ATF6, NAA50P2, MAP2K5, TENM3, RWDD1, ILDR2, ZDHHC3, ZNF407, DHX57, ERRFI1, ENSG00000228327, GAS2L3, TMEM14A, AC131235.3, ENSG00000272523, MYBL2, ERLIN2, CFAP53, DENND1B, AC023830.2, ENSG00000279692, TRNT1, SEMA4D,
MAGOH, HOTAIRM1, AC093152.1, OLA1, TMEM64, LRGUK, STYX, METTL22, ARHGAP32, KIF15, SHLD1, STPG1, HEXIM2, TIMM50, DRAM1, PLEKHH3, TOLLIP, NOC4L, IFNGR1, CRACD, NEU4, HP1BP3, CDC42EP3, AHSA2P, LGI4,
ZNF670, ENSG00000227492, SAMD4B, ATP8B1-AS1, ZNF532, ENSG00000260641, IBTK, APLN, SEC23A, ENSG00000259088, FKRP, MAZ, SLC27A5, RMDN1, BBS7, UFM1, PCSK5, AC007405.3, SUZ12, AL391069.3, DPYSL2, KBTBD7, XNDC1N, TTYH2, SLC45A4,
EXOC3L1, RBM5, AC010223.1, RASD1, GPM6A, TACC3, LARS2, HRK, SLC25A32, PPP1R16A, ENSG00000283010, IGFBP2, FAM120B, DNAH14, BRD7, GMDS, AMIGO1, NTHL1, TARS1, SLC25A29, CDC42SE2, TEX22, CFL2, SNHG4, COX10,
PPP6C, WLS, PSMD7-DT, COL19A1, RAB36, PRDM11, USF2, TMEM237, ENSG00000255236, NR2F2-AS1, RHCE, HERC1, RPLP1, SEC14L5, SGPL1, FCHSD1, AP003419.2, COA6-AS1, ENSG00000221990, ZFYVE1, TTC4, DNMT3B, MTTP, IST1, TMEM97,
UPF3B, GFM2, FNDC5, TPST1, CARMIL2, AC010487.3, ZDHHC18, MRPL22, THBS3-AS1, ENSG00000267477, C16orf95-DT, TMBIM6, TTC14-DT, ADI1, CLN6, GLB1L2, DZIP1, CHD8, FJX1, TSC22D1-AS1, TRERF1, ZC3H10, KNDC1, ENSG00000237753, SAMD12,
ENSG00000198454, CD300LG, SCD, NPL, ENSG00000249673, SURF4, PLD2, CLN8, THUMPD3-AS1, ATXN7L2, RNF168, RPE, PIH1D2, GUSB, DYNLL1, BAHCC1, TTC21A, KCTD15, PLPBP, AKIP1, ENSG00000257303, RPA2, PACSIN3, MTG1, PSMC2,
DIPK1A, SLC39A10, TCHP, CYB5R4, AL139286.2, ZMYM1, TUT4, ZNF346, ENSG00000237004, ZNF557, BNIP3L, PCNP, ZNF665, AC073896.4, STARD5, KLF2, AL161785.3, ENSG00000271538, TSPAN12, CLEC16A, DIO3, ZDHHC11, HSPA2, SLA, SNORD104,
PRKAB1, CYP4V2, AF106564.1, NR2C1, PEDS1, TGIF1, ALG11, TLNRD1, BBS10, AC010761.6, ASH1L, ETV5, ZNF367, MIR4757, MARF1, DDX59, SMIM30, ENSG00000258881, MIR4512, PNCK, ZBTB11-AS1, AC116036.2, OGFOD3, PHF6, ITGB3BP,
GSEC, AKAP13, AC020910.5, ACAA2, ZNF837, LSG1, MICU2, DRC9, CCT6P3, SH3BGRL, TIMM9, ZNF217, ENSG00000255517, KDM6A, CASP3, CCDC57, ENSG00000151067, LARP1B, ZNF3, ZNF214, ENSG00000255513, CXCL3, NICN1, ENSG00000256717, NNT,
SGK1, AIF1L, SLC40A1, NSUN6, MASTL, SNX29, BNIP3, ZNF184, TTLL9, HEY1, ENSG00000172014, CREM, ENSG00000252139, ANO8, PDIA6, NRSN1, RNF103-CHMP3, LOC730668, POLR1C, PVR, BCAT1, SLC1A4, DENND2B, IGFBP5, EIF3A,
ANO6, SOX8, TWF2, RREB1, ZBED8, SLC38A12, PTK6, DUSP11, ENSG00000280161, POR, TBC1D1, LINC02361, LOC105372725, DNAJC14, ACTR3, ZNF417, LINC01275, BCAN, LIFR-AS1, SNORD25, KCNC2, C22orf23, ACSL6-AS1, PPM1G, PLAA,
ERLEC1, NFS1, SNHG15, RALY, PHB1, HNF4G, XYLT2, PAFAH1B3, ANKRD60, SNHG1, LOC105370670, POLG2, CASZ1, ENSG00000269749, GSE1, LOC105372435, C4orf33, ANGEL1, REEP1, IFRD1, SPRYD4, TFPT, TRABD-AS1, AP000781.1, WDR11,
METTL26, CRELD1, ENSG00000200084, RXYLT1, AC079610.1, MAT2B, UNC80, CALR3, MBL1P, TMCO1, MYBL1, IGLON5, ZDHHC1, GSN, CMPK2, FZD4-DT, AQR, SLAIN2, GPX3, UGGT2, AP002856.3, AMPD3, ABHD10, PRTFDC1, ADAMTS15,
PMEL, TECPR1, EXOC6, FBXO24, SLC20A2, DTD2, HEATR6, SOCS2-AS1, ENSG00000186184, MTFR2, BRI3, SLC52A2, SLC2A11, SRPRA, AP000894.4, ZNF524, MIA2-AS1, VPS35, GABARAP, SLC35E4, OSCP1, AOPEP, MTERF3, GRAMD1C, ENSG00000254860,
KAT2B, ENSG00000163156, SNORA26, ETFA, AC018926.2, PPIP5K2, CHMP4B, SEC23B, COA1, POLDIP2, ZNF844, ATG14, ENSG00000250600, PRKG1, RNF152, ZNF691-DT, CPEB1-AS1, CGRRF1, AC006213.2, ZNF431, TMEM132B, MIR4515, IQSEC3, ELP1, KIAA1143,
EFCAB7, AGTPBP1, NR2C2AP, CDC25C, FYCO1, SLC35F2, NAALAD2, USP2-AS1, DOCK7-DT, IL13RA1, ENSG00000230910, ECI2-DT, ENSG00000283635, LRRC36, TRIM3, FAM171A2, STOX1, LOC105274304, ENSG00000260927, TMX4, PPP1R7, RNU4ATAC, ZNF83, FZD1, ARMCX6,
EBNA1BP2, AREL1, GLIS2-AS1, FBXL6, UMPS, SGO2, PCF11, CPSF2, METTL15, VWA8-AS1, PUM2, SRRM3, TOMM34, AC008686.1, AC243585.2, FAM86KP, SEZ6L2, C1orf50, ZNF527, HS1BP3, ZBTB41, ENSG00000258325, DTWD2, SNTG2-AS1, SAMM50,
RAPGEF2, TMEM150C, WDFY2, FAM120AOS, TESMIN, PPP5C, TCTN3, WDR7, ENSG00000277922, SDF2L1, VPS4B, QRSL1, DNTTIP1, CENPH, LOC105369329, HMGXB3, KLHL2, RAB4B, KLK13, POLR2G, SPAG8, SNHG3, CSK, ENSG00000277013, ZNF830

Factor: FGFR1 (fibroblast growth factor receptor 1)
